FAS pathway and Stress induction of HSP regulation WP511
Danio rerio, FishEnrichr library WikiPathways 2018

Set type: genes taking part in a curated pathway

Genes (34):
- apaf1 (apoptotic peptidase activating factor 1)
- arhgdig (Rho GDP dissociation inhibitor gamma)
- casp10 (caspase 10, apoptosis-related cysteine peptidase)
- casp6a (caspase 6, apoptosis-related cysteine peptidase a)
- casp7 (caspase 7, apoptosis-related cysteine peptidase)
- casp8 (caspase 8, apoptosis-related cysteine peptidase)
- casp9 (caspase 9, apoptosis-related cysteine peptidase)
- cflara (CASP8 and FADD like apoptosis regulator a)
- cycsb (cytochrome c, somatic b)
- daxx (death domain associated protein)
- dffa (DNA fragmentation factor subunit alpha)
- dffb (DNA fragmentation factor subunit beta)
- fadd (Fas associated via death domain)
- faf1 (Fas associated factor 1)
- fas (Fas cell surface death receptor)
- faslg (Fas ligand (TNF superfamily, member 6))
- hspb1 (heat shock protein family B (small) member 1)
- jun (Jun proto-oncogene, AP-1 transcription factor subunit)
- lmna (lamin A)
- lmnb1 (lamin B1)
- lmnb2 (lamin B2)
- map2k4a (mitogen-activated protein kinase kinase 4a)
- map3k1 (mitogen-activated protein kinase kinase kinase 1, E3 ubiquitin protein ligase)
- map3k7 (mitogen-activated protein kinase kinase kinase 7)
- mapk8a (mitogen-activated protein kinase 8a)
- mapkapk2a (MAPK activated protein kinase 2a)
- mapkapk3 (MAPK activated protein kinase 3)
- pak1 (p21 protein (Cdc42/Rac)-activated kinase 1)
- pak2a (p21 protein (Cdc42/Rac)-activated kinase 2a)
- parp1 (poly (ADP-ribose) polymerase 1)
- prkdc (protein kinase, DNA-activated, catalytic subunit)
- rb1 (retinoblastoma 1)
- ripk2 (receptor-interacting serine-threonine kinase 2)
- sptan1 (spectrin alpha, non-erythrocytic 1)
